# mitochondrial respiratory chain complex iv

Organism: Homo sapiens
Source: Harmonizome dataset COMPARTMENTS Text-mining Protein Localization Evidence Scores
Set type: cellular component
Association: protein-cellular component associations from automated text-mining of biomedical literature
Measurement: association by text-mining

A protein complex located in the mitochondrial inner membrane that forms part of the mitochondrial respiratory chain. Contains the 13 polypeptide subunits of cytochrome c oxidase, including cytochrome a and cytochrome a3. Catalyzes the oxidation of reduced cytochrome c by dioxygen (O2). (Gene Ontology, GO_0005751)

Genes (12):
- COX20 (cytochrome c oxidase assembly factor COX20)
- COA5 (cytochrome c oxidase assembly factor 5)
- SURF1 (SURF1 cytochrome c oxidase assembly factor)
- SNPH (syntaphilin)
- TIMM10 (translocase of inner mitochondrial membrane 10)
- TIMM9 (translocase of inner mitochondrial membrane 9)
- SLC27A1 (solute carrier family 27 member 1)
- CS (citrate synthase)
- CYP2E1 (cytochrome P450 family 2 subfamily E member 1)
- HMOX1 (heme oxygenase 1)
- MBP (myelin basic protein)
- BDNF (brain derived neurotrophic factor)
